# plasma membrane

Organism: Homo sapiens
Source: Harmonizome dataset COMPARTMENTS Experimental Protein Localization Evidence Scores
Set type: cellular component
Association: protein-cellular component associations by integrating evidence from experimental studies
Measurement: association by data aggregation

The membrane surrounding a cell that separates the cell from its external environment. It consists of a phospholipid bilayer and associated proteins. (Gene Ontology, GO_0005886)

Genes (913):
SLC41A3, FZD6, SLC16A3, MAP4, UBR2, PDHX, SLC1A5, PRKCA, EZR, ADD1, IKZF3, BAG3, TEX35, STX18, B2M, EGFR, ZNF655, APBB1, CCDC81, NCS1, CD44, PLD1, FARS2, LCP1, ANKRD13A,
CTNNB1, CAMSAP1, MSN, TMEM43, UBQLN2, FLNA, ADA, GPI, MADD, AHNAK2, EPB41L3, MARCHF7, CCDC124, CKAP5, CDAN1, AMACR, PYGL, ENAH, HPS3, USPL1, ATP6V1C1, GPRC5A, NHERF1, DIAPH3, EBAG9,
HSPB1, ITSN1, CD99L2, RCCD1, AHNAK, AADAT, JPT2, ERBB2, LIMA1, CALD1, NF2, DENND6B, C17orf58, MIR4273, LASP1, RAB13, TMEM245, ELMO3, DCBLD2, PCDHB4, MICALL1, PKP1, QKI, ASPM, TPD52,
NIBAN2, AKT3, NIBAN1, HROB, IRAK4, CEP295, KPTN, PDLIM5, CASP4, ZDHHC5, HES6, GPR156, MDH2, NFE2L2, CUL4B, FBRSL1, FGD1, NUAK2, ZNF503, CDH4, CDH1, ARHGEF1, USP20, USP21, STK17B,
FMNL2, FMNL3, MED28, ZNF18, RELL1, GCLM, YTHDC1, BTN3A3, NELL2, YES1, LAX1, PARP6, SEPTIN3, SEPTIN7, JAG1, AKAP10, NAB1, CROCC, YOD1, EPS8L2, HOMER2, HOMER3, TSG101, MUC1, PDIA5,
SNX9, LNX2, GFRA3, PRMT7, CX3CL1, PRICKLE3, BNIP2, VWA5B1, ARFGAP2, SLC26A8, ADCK5, COQ8B, COBL, SLC46A1, SLC46A3, N4BP2, SMAP1, RPAP3, UBE2C, NQO1, RAB23, FTCD, RPS6KA2, EHBP1L1, TRDN,
GCC1, HYCC1, TTLL5, NUDT16L1, RTN4R, TMEM218, UQCC6, TJP2, CA9, ADAMTSL4, GADL1, HERPUD1, ADRM1, ZNF518B, FSCN1, SLC3A2, GAPDH, TDRKH, TJP1, CCDC144NL, MCOLN1, WNT8A, CBY2, KHDRBS2, ACTR6,
MISP, LRRC69, GPRIN1, PTCD3, GNAS, NT5E, STOML2, S100A2, LONRF3, LONRF1, PFDN1, TRIM44, ZBTB33, ATP8B1, TASOR2, TASOR, BRCA1, NKTR, STX4, NUDCD3, ANKRD11, DDX23, UBE2S, RNF169, RCSD1,
DSG2, MBD3L1, LRCH2, SLBP, ARHGAP33, SLC16A2, COL16A1, OLIG3, OLIG2, PPTC7, TMEM266, DCUN1D2, AVEN, ARK2C, RNF166, PDZD8, ANKEF1, CCDC62, ATG13, GFOD1, LUC7L3, PSMC6, CCBE1, TES, NCBP1,
MLST8, CRYL1, BORCS5, ZNF185, FBLN7, TMEM63B, ARHGEF12, ARHGEF11, VPS8, HENMT1, HAUS7, KATNIP, WASF2, RALGAPA2, PNCK, COPRS, EIF5B, FABP2, FABP5, ACIN1, CCT3, SNAP23, MFAP1, PGAP3, SIRT2,
NPRL2, EIF5, ZC3H11A, PIRT, METAP2, AFG1L, HSH2D, LAMTOR1, IQGAP2, IQGAP1, IL16, ZNF688, HCFC2, ABCB11, VCPIP1, LAMA4, VSIG4, NGEF, SRPK1, SHROOM2, TMEM192, CEP89, RASD2, SCAMP4, TYW3,
OCLN, LY6K, BST2, GPBP1L1, LRRC71, MSH6, ARMC12, OSGEP, DMKN, ORC1, ORC2, SORL1, PTPRN2, ATP2B4, ATP2B3, ATP2B1, GSR, NUP58, RECQL4, PHLDB3, CEP57L1, TIMD4, IL7R, ARHGAP18, TEX9,
PGRMC2, SOCS5, PPP1CB, NFKBIA, AP3B2, C9, WIPF2, TOPBP1, CAVIN1, TBCE, FKBP2, CDV3, DLEU1, STUB1, GK5, SCEL, ZC3HAV1, SUGT1, PIP5K1A, CNNM4, GRAMD1A, YIPF4, SUDS3, ACAP3, PHF20L1,
SPATS2, ZNF79, SUCLG2, STAT2, SPMAP2, KNOP1, USP4, USP2, OXSR1, MYH9, LINS1, BZW2, GTF2I, HIP1R, ANO2, ANO1, TRIM38, C3orf38, USP42, CFAP251, VASP, GPCPD1, PRPF40B, ASH2L, LPIN2,
NUP35, BNC2, ZNF227, RSBN1L, PDS5A, CFAP97, DNAAF1, FAIM, RGP1, CARNMT1, PKD2L2, TBC1D30, GCA, DTYMK, ERBIN, AFDN, HYI, TOLLIP, LRBA, TENT4B, ACOT9, ATP6AP1, IL12RB2, ZDBF2, PLEKHO2,
HINT1, PCDHA1, IL15RA, OAS3, PPP1R42, RDX, CLDN4, COX6B2, CCDC15, RC3H1, TSSC4, ACHE, GNAI2, TMEM97, DDX60L, AAK1, ZRANB3, ERBB3, EIF2B2, TPRN, CFL2, CRYAB, ABCC3, ABCC4, CD9,
CD4, CRTC1, MIMS2, BCAR3, EIF2B3, MYBL1, SRC, SLC22A14, NEO1, DNAJC6, PCLO, MLH1, MIR1273D, PIGX, PIGQ, PIGN, PIGB, SLCO1B3, BCAR1, RASAL2, ZNF20, L1CAM, JAZF1, BTBD8, PLEKHA4,
BRSK1, MCF2L2, SNRK, RABEPK, GPATCH1, SETDB2, PODXL, CCNT2, SLC9A1, RASAL1, MYOF, OSCP1, SEMA3C, TRMT1, PAK1IP1, LZTS2, COG3, FAS, PLCB1, SLC9A3, SETDB1, CCDC97, PRKCZ, SH3PXD2B, NUBP1,
MFSD2A, CD46, CD47, ARF1, CSDE1, ZSWIM8, ZSWIM1, PPP4C, BICD2, FYB1, CD79B, CATSPER2, HAPLN3, TACSTD2, AMPH, ING1, ING5, MIB1, ANKIB1, SIN3B, UQCC1, ULBP2, SLF2, LRP12, LRRIQ3,
ABTB1, NPFFR2, AGGF1, SRA1, FASN, BAIAP2L1, CLMB, AFAP1L1, ITSN2, KDF1, ERCC4, POLR3F, MTPAP, TMEM205, PHGDH, NMT2, SFSWAP, MCTS1, KLF9, KLF5, PRKD1, MCAM, MKRN3, ADAM2, HMGCS1,
DDI2, PROSER2, PVR, NFATC2, DOCK2, IFRD1, SLC45A4, RTL4, DENND1B, SNCG, KLK10, WBP4, CNTD1, OCIAD2, TEKT2, IL13, PEBP1, SNX33, WDR6, CCDC24, STAMBP, PHF7, OGT, DAB2, HSCB,
PKIG, ZDHHC20, ZFP90, CEP15, TASP1, GOLPH3L, NSL1, GTSE1, XPC, ZNF706, PLAA, PLAU, TTLL12, BTN2A1, VANGL1, KCNA6, ZNF2, VIL1, ASAP1, CTNNBIP1, SH3BGR, EFHC1, DYNC1LI1, C14orf93, ARHGAP29,
ARHGAP22, ARHGAP23, TM2D2, SRRM3, OLR1, NMT1, SYNC, AQP4, GPBP1, PALM, EVA1A, STAMBPL1, FAM222A, CNKSR2, UBE3C, PGS1, TPGS2, KIAA1958, FHL1, PAWR, KCNS3, EPB41L4B, CST6, TRAPPC13, DKK3,
DHDDS, EFCAB7, KLHL7, S100A16, S100A12, S100A13, GLRX3, TIGD7, TTC17, CHMP6, SERPINB3, MTM1, CLBA1, CDC42EP4, CDC42EP1, ARHGAP40, SAMD4A, ADSS2, MPHOSPH8, MPHOSPH9, PPP1R13B, SPATA12, GPR142, SLC7A6, WDR12,
CFAP157, NMBR, SLK, TRAPPC14, SLC35F5, TMEM258, SPART, ARB2A, GPR157, ACTN1, SKA3, OTULIN, SRD5A3, RAB3GAP2, BBOF1, LRRC23, CIP2A, TDG, PTPN12, GSDMA, PHACTR4, SLC36A4, ITGA7, TRIML2, ZNF839,
SLC17A5, BOC, EPB41L5, ODC1, SORBS1, OBSCN, ENO3, TTC23, SMPD2, GPATCH2, LIF, COBLL1, ITGA3, EEIG2, CXADR, RRM1, ARL6, ARL3, THEMIS2, BCORL1, SCNN1D, TNFRSF12A, RRP8, LRRC7, BASP1,
SIGLEC10, SLC4A7, SLC4A2, DCTN6, ZNF599, ZNF598, CDCA5, DAAM1, CTXN1, C1QBP, BLTP3B, ITGB8, ITGB7, ITGB5, KNTC1, STRAP, TSPYL2, SLC38A5, BLOC1S6, MARCHF10, IFI30, FSD1L, RILPL1, RAB27B, DENND10,
NHSL3, ALDH3A1, CFAP418, SLC38A7, SLC38A6, RIF1, UBAC1, PDGFC, UBA3, CTSV, CTSF, WWP1, ATP10D, CIAO3, FANCG, FCHSD2, UBXN10, C8orf33, PALM3, SSH1, ESD, PRPF19, RHOA, ALDH1A3, AXIN2,
PRDX6, OPHN1, XPO6, STAG2, SPINT1, PXK, RIOK2, DUS1L, FLACC1, SSH3, ANK2, EXOC7, EXOC1, BSDC1, NPL, SDC4, SDC2, CCDC83, TLN1, SRPRB, MAP4K5, MAP4K1, DCAF16, FLNC, FLNB,
PPP6R3, SYMPK, RPE, CKAP2L, DNAH6, DDX50, ERAP1, RIOK3, PSMD9, PRC1, LMCD1, ICAM1, PSTPIP2, CFAP299, NSFL1C, SPATC1L, KIF17, GLE1, ARL4C, DDAH1, ACAP2, ZNF397, MMACHC, MYO9A, TBC1D5,
MICAL2, SLC39A14, MYO10, NMB, LGALS1, LGALS3, CTPS1, MYO1B, MYO1C, RAPH1, CHD1L, RASSF1, RASSF3, CHD2, GINM1, BFSP1, BFSP2, CDK16, ERC1, OR8S1, DBN1, IL6ST, MPL, CAPS, CAP1,
UTRN, CLCN6, SURF2, GORASP2, PALS1, ABCA7, CCNYL1, HIC2, TDO2, ARHGEF28, MCMBP, RBM33, ANKRD45, CORO2B, CORO2A, VPS50, RSPH3, CFLAR, MLF2, DPYSL2, SPHK1, RNF114, SPN, LUZP6, BRPF1,
IKZF5, MAP2K1, ABCC1, MMP10, WDFY3, FNIP2, HMOX1, TMEM186, LIG4, KRTAP25-1, ZMYND10, PPP2R1B, GNG2, CMTM4, NGFR, KCNC2, PDCD7, ITPRID2, ACLY, NUP43, FZD1, AKAP11, TWF2, ABHD3, ATXN10,
PACRGL, AGRN, CALML5, DHRS7B, LSR, MEPCE, NHERF2, EDNRA, UBE2D1, UBE2D2, UBE2D4, GRK3, CFAP410, CHMP2A, SAMHD1, MARCKS, SPG11, LLGL1, EDNRB, APOB, CCDC59, MET, ZHX2, JMJD4, CCDC8,
DHPS, TRIP6, MRPL44, MRPL42, DFFA, HYLS1, FBXO38, ATP6V0A2, TULP3, MMP15, KIF18B, GSTP1, NCKAP5, ENKD1, C10orf90, PTPN4, FLCN, FCAR, SVIL, CIB1, DNAJB4, TGM2, UBTD1, RNF149, UPF3A,
MAP3K21, PPP1R12B, SLC19A1, PFAS, PYGB, ANXA1, TTF1, CAST, RNF146, RNF145, SYTL2, SQLE, BLVRB, SFN, PAFAH1B2, ARMCX5, SMG9, PAPPA, SLC7A5, CDH2, C5AR1, LRRFIP2, LRRFIP1, GLRX, PPFIBP1,
KIF26B, CGN, TICAM1, NCAM1, CD83, CD81, TRPM4, COMTD1, PKM, SMAGP, CDC42SE2, CTNND1, INCENP
